# postsynaptic endocytic zone

Organism: Canis lupus familiaris
Source: Gene Ontology annotations
Aspect: cellular component
Evidence codes: IBA biological aspect of ancestor; IEA electronic annotation

A stably positioned site of clathrin adjacent and physically attached to the postsynaptic specialization, which is the site of endocytosis of post-synaptic proteins.

Genes annotated directly (3):
- AP2A1 (adaptor related protein complex 2 subunit alpha 1): is active in, IEA
- CLTC (clathrin heavy chain): is active in, IEA
- RNF216 (ring finger protein 216): is active in, IBA

Further genes annotated to more specific terms (2):
CLTA, CLTB

Identifier: GO:0098843
Parent terms: is a cellular anatomical structure; part of postsynapse
Child terms with annotated genes: postsynaptic endocytic zone cytoplasmic component (2)
